GO term: obsolete protein exit from endoplasmic reticulum
Species: Nakaseomyces glabratus CBS 138
Database: Gene Ontology annotations
Description: OBSOLETE. The directed movement of proteins from the endoplasmic reticulum.
Identifier: GO:0032527
Aspect: biological process
Evidence codes: ISO sequence orthology

Genes annotated directly (1):
- PEX19 (Pex19p): acts upstream of or within, ISO PMID:16978390
